Transcription factor: ZNF763 (zinc finger protein 763)
Species: Homo sapiens
Database: ChEA3 tissue library, innate immunity
Content: genes co-expressed with the factor in samples of this tissue

Co-expressed genes (300):
XXBAC-B562F10.11, NHLRC1, C11orf16, GTF2IP23, RP11-813P10.1, RP11-627K11.3, RP1-228P16.7, TAS2R40, BNIP3P10, HSPE1P11, RPL12P11, CTD-2272D18.2, TRBV8-2, RPS21P1, DNAJC19P4, AC125238.3, RP11-90P5.1, RP11-556O9.4, AC007327.6, OR1N2, AF121897.4, LL22NC03-84E4.13, RARRES2P10, RP11-928F19.3, CARD18,
ZNF652P1, RP11-810H18.1, COX5BP8, RP11-169K19.1, RP11-613H2.1, KRT18P40, AC006499.3, YWHAEP3, MS4A8, RP11-98H4.4, RP5-827A12.2, UBE2V2P2, AC018442.1, CHAT, OR11J5P, RP11-32P22.1, RP11-120I21.3, ART2P, TAS2R31, RANP8, STX8P1, ERVV-2, RP11-294C11.10, RP11-57C19.6, PDZK1P1,
KCNJ18, ERICH5, RP11-471L13.3, CTC-329H14.1, SRP68P2, CLEC1A, PPY, PPP1R12BP1, XCR1, PTTG2, CT476828.11, CT476828.22, CTD-2345M20.2, RP11-819M15.1, KRT8P44, TRGJP1, LAMTOR5P1, RP11-324J13.3, RP11-454L9.2, RP11-798K23.5, ZSCAN9, WRAP73, SERINC4, RPL13P4, KRT8P26,
ZNF676, RP13-638C3.6, SNX19P2, RAD51AP1P1, CYCSP42, RP11-368M16.3, CFAP20DC, CENPVL1, RP11-141O19.1, GUCA1B, HMGN2P11, BTF3P13, RP5-867C24.1, RIMKLBP2, RP11-466C23.5, CTB-31N19.2, FBXO27, FDXACB1, OR10AE1P, GAPDHP39, MTND4LP1, CTD-2244C20.1, CUBNP3, OR6K1P, RGPD3,
RPL23AP46, RP1-149A16.16, ZNF34, LHX6, MAP2K1P1, NAGS, ZNF14, DUX4L27, PFN1P4, GS1-257G1.1, MTCYBP3, ACTG1P14, NUTM2HP, ZNF641, ZNF611, RP11-79L9.2, MPPE1, THEMIS3P, UBE2V1P1, RPL5P17, RBP5, TPM3P6, HMBS, RP11-366M4.15, DOCK9,
CTD-2021A8.2, RP11-329A14.1, ARMC7, RP11-332L8.1, RP11-325L12.3, ASTE1, SPDYE8, RP11-472I20.5, RSU1P2, GPER1, RPL21P28, GCSAM, OR8B2, SUOX, TRGV4, SLC25A14, PHB1P19, PSMD8P1, ZNF700, FDPSP7, RP11-335G20.7, SMC1B, SPMAP2, NUTM2G, ABCC10,
TRGV9, H3P16, ASCL4, ZFP82, TGDS, BOLL, DNASE1L3, CTD-2021A8.3, CLEC18A, CLEC9A, ITGA2B, CDH12P2, MTX2, NIT1, LRIT3, HLA-DOB, EIF3L, PAQR8, HYDIN2, NBPF3, ABHD18, CNN2P4, SMG1P6, HNRNPA1P41, HDAC3,
MRPL37P1, RP11-426L16.10, TMEM92, DPY19L2P1, USP9YP3, TRIM15, HMOX2, ZNF750, RP11-458D21.5, UBL7, F11R, DDX50P2, ALAD, ENO4, MKS1, RPS21P4, POFUT3, TENT5B, FRMPD2, ZSCAN10, ZNF252P, EEFSEC, CELP, ALDH2, CNBP,
FLT3, TRGV3, KCNK6, SELPLG, OCLN, COG2, CRIP3, C10orf105, SLC46A3, TAMM41, RP11-995C19.2, RWDD2A, SDHA, SIM1, SLC66A1LP, EIF4BP2, NOA1, ASB16, ITGB6, POLR2J2, IFNGR1, AC004158.1, CETP, VMAC, ENPP1,
RINL, SNX17, AOAH, VPS51, ACTG1P24, GAGE1, CTC-359D24.3, RP11-157L3.11, CTD-2063L20.1, CPVL, AC068533.7, ABCG1, DUSP18, PRCP, AIP, CTB-133G6.1, HOXB3, RP11-3L10.3, ARFGAP2, FAM86C2P, PRIMPOL, NLRX1, PAH, SLC38A10, TLR6,
CCNDBP1, CPPED1, PTPRVP, GLYATL2, PPP1R3D, TTC21B, MTHFD2P7, RP11-1023L17.2, CLNK, GRAMD2A, BORCS7-ASMT, ALMS1P1, ZIM3, NUDT16L1, TRIM31, YJU2B, CLDN19, ZNF555, PRSS40A, JAML, RP11-678D18.1, AC023491.2, ZDHHC7, CPNE3, RP11-798G7.4,
TMEM187, CYYR1, TTC31, GPHRB, GABRB1, GTF3A, DCAF11, TST, CNR2, MYO7B, FITM2, RP11-812I20.2, THAP9, COQ5, DCAF13P3, DSN1, CDH17, CAT, SNX3, CLPS, ALG10, TMEM239, SNX29, RP11-454F8.2, VPS45
